Organism: Escherichia coli K-12
Source: Gene Ontology annotations
Aspect: biological process
Evidence codes: IBA biological aspect of ancestor; IDA direct assay; IEP expression pattern; IMP mutant phenotype

Genes annotated directly (2):
- phoU (negative regulator of the pho regulon): involved in, IMP PMID:17420206
- alx (Mn(2(+)) exporter Alx): acts upstream of or within, IEP PMID:17026754; IDA PMID:19933154; IEP PMID:2108134 | involved in, IBA

Further genes annotated to more specific terms (27):
lfgB yjaA clcA hdeA ybiJ oxc cadB clcB speF yhdV iraM ydgU gadE yhcN frc yodD dctR ycgZ epmA rcsB ariR yjcB hdeB yhiM ycfJ
adiC drpB

GO term: cellular response to pH
Any process that results in a change in state or activity of a cell (in terms of movement, secretion, enzyme production, gene expression, etc.) as a result of a pH stimulus. pH is a measure of the acidity or basicity of an aqueous solution.
Identifier: GO:0071467
Parent terms: is a response to pH; is a cellular response to abiotic stimulus
Child terms with annotated genes: cellular response to acidic pH (27)
